# 5-METHOXYTRYPTAMINE

Organism: Homo sapiens
Source: DSigDB
Evidence: PubChem bioassay activity

Targets (14):
- CYP1A2 (cytochrome P450 family 1 subfamily A member 2)
- DRD2 (dopamine receptor D2)
- HTR1B (5-hydroxytryptamine receptor 1B)
- HTR1D (5-hydroxytryptamine receptor 1D)
- HTR1E (5-hydroxytryptamine receptor 1E)
- HTR1F (5-hydroxytryptamine receptor 1F)
- HTR2A (5-hydroxytryptamine receptor 2A)
- HTR2C (5-hydroxytryptamine receptor 2C)
- HTR4 (5-hydroxytryptamine receptor 4)
- HTR5A (5-hydroxytryptamine receptor 5A)
- HTR6 (5-hydroxytryptamine receptor 6)
- HTR7 (5-hydroxytryptamine receptor 7)
- MAP4K2 (mitogen-activated protein kinase kinase kinase kinase 2)
- TRHR (thyrotropin releasing hormone receptor)
